GO term: calcium-activated potassium channel activity
Species: Rattus norvegicus
Database: Gene Ontology annotations
Description: Enables the transmembrane transfer of a potassium cation by a channel that opens when a calcium cation has been bound by the channel complex or one of its constituent parts.
Identifier: GO:0015269
Parent terms: is a calcium-activated cation channel activity; is a potassium channel activity
Child terms with annotated genes: small conductance calcium-activated potassium channel activity (4); intermediate conductance calcium-activated potassium channel activity (1); large conductance calcium-activated potassium channel activity (1)
Aspect: molecular function
Evidence codes: IBA biological aspect of ancestor; IDA direct assay; IEA electronic annotation; ISO sequence orthology; ISS sequence or structural similarity; TAS traceable author statement

Genes annotated directly (5):
- Kcnma1 (potassium calcium-activated channel subfamily M alpha 1): enables, IDA PMID:10651830; IDA PMID:11964233; TAS; ISO
- Kcnmb4 (potassium calcium-activated channel subfamily M regulatory beta subunit 4): enables, IEA; ISS; ISO
- Kcnn1 (potassium calcium-activated channel subfamily N member 1): enables, IEA
- Kcnn3 (potassium calcium-activated channel subfamily N member 3): enables, IEA
- Pkd2l1 (polycystin 2 like 1, transient receptor potential cation channel): enables, IBA; IEA; ISO

Genes annotated directly: enables, IEA; ISO (6):
Kcnmb2, Kcnn4, Kcnn2, Kcnmb1, Kcnmb3, Kcnk18
